# BSX (brain specific homeobox)

Organism: Homo sapiens
Source: ChEA3 tissue library, breast
Content: genes co-expressed with the factor in samples of this tissue

Co-expressed genes (300):
ACTR3BP3 AP002414.1 GLP1R AHCYP7 TPM3P4 MTATP6P7 AC136352.1 TENT5D C18orf63 HNRNPA1P23 RP11-747H12.7 DNM1P17 EPHA10 RP11-788M5.3 CTB-88F18.2 OR3B1P RP11-93K22.7 EIF4EBP2P3 RP11-529A4.5 RP11-232A1.2 KRTAP20-3 RP11-313I2.8 RPL29P29 SIGLEC28P RP11-187E13.3
OR51G2 HSPE1P1 TUBB7P OR5BQ1P IRGC AF146191.8 RP11-568G20.2 OR6C73P RPS28P1 OR2AS2P ENSAP1 RP11-59D5__B.3 RP11-266L9.4 CTAGE14P TP53TG3E RP11-497J7.4 RP11-419N10.6 DPPA5P1 ZNF619P1 RP11-339D20.1 AC008265.2 NWD2 RP11-320J16.1 WI2-88277B6.1 OR8B8
SSMEM1 SPANXN1 RP11-560G2.2 RP11-1396O13.22 AC005779.2 ATP1B1P1 OC90 OR8G2P OR5J2 OR51A7 RP11-676F20.2 PLA2G2F RP13-150K15.1 RP11-160C18.5 OR2D3 IGLVI-63 TBC1D3F BOLA3P2 POTEB2 AKR1B1P2 RP5-1163L11.2 RP11-414C16.1 OR2AS1P RPL30P10 CDX2
DNAAF3 EI24P4 RP11-592N21.1 KB-226F1.5 RP11-453D16.2 RPL17P12 REXO1L6P OR5B10P CTAGE10P SNX9 GUCA1C RP5-1049N15.2 TUBB8B MRM3P1 AC009518.3 MGAT2P1 YTHDC1 TP53TG3C GTF2F2P1 RP11-766H1.1 PATE1 EIF4BP5 GRIN2B TRGVA TRMT112P4
RP11-167P22.4 RP11-25I15.1 CTD-2033A16.2 BORCS7-ASMT RP11-429P7.1 KCTD9P4 TP53TG3 RP11-101K23.1 RP11-177N22.2 NMB RP11-147B8.4 RP11-160H12.3 HOXD10 RP11-382A18.3 ELL2P4 CCNQP1 REXO1L10P NFATC2 OR2L5 RP11-113C12.8 OR13D1 HSP90B3P AC016831.6 PSMC1P2 RPS6P2
POTEB RP11-494K3.2 RP11-143H17.1 TPRX1P1 OR52M1 RNF185 TUBB8 RP11-384C12.1 SMAD9 RP11-1281K21.2 HNRNPCL4 RP11-606M12.1 NR1H5P RP6-191P20.3 MTND1P16 SMAP2 OR51J1 TRBV24-1 GPR78 AWAT1 RPS27P25 MED15P1 RP11-296O14.1 SAGE1 XKRX
SPANXN5 CPLX4 CYP2C44 KRTAP20-1 KB-1562D12.2 CYP3A7 RP11-407P15.1 RP11-107G24.3 VN1R3 CNN2P10 KIR2DS2 UBIAD1 OR2K2 RP11-432M8.10 SNX18P10 RP11-268P4.2 CPEB3 PRR30 RP11-578F21.3 RBM22P3 ALG1L7P C19orf47 RPL12P5 POTEB3 RP11-468N14.4
PHB1P16 CYCSP53 RP11-50O21.1 RASSF4 RP11-51L5.3 RP11-93K22.1 COX6B1P1 OLFM5P CICP17 MTNR1B MRPL57P6 TRBV11-1 TRIP10 RP11-93H12.3 TOMM20P2 VIPR2 HMGB3P13 SIAH1 MYMK RP4-724P12.2 OR10T2 RARRES2P9 TLR12P STOX2 RP11-440D17.5
NXPE4 UQCRFS1P2 RP11-380D15.2 INMT NCAPGP2 PMM2P1 SEPTIN7P8 RP11-436P7.2 TP53TG3F PHB1P12 APOOP5 CTB-75G16.1 LYG2 MAP2K1P1 RP11-325K19.2 CTB-49A3.1 CTD-2643K12.1 AP000351.4 RPL10P14 BZW1P1 RP11-420H19.3 GABRQ SNX18P7 ITGA2B SSTR3
RPS24P14 RP11-386I14.3 LA16C-60G3.8 CHCHD3P1 NFKBIB AL450992.6 TFF2 RHBDL2 AHCYP5 LDHBP2 AC079780.3 UBQLNL SPATA31E3P ADAM30 RP11-307F22.2 NHERF4 HHATL MCHR2 CCDC33 SLC6A13 RP11-546B8.6 CYP2A7P1 MYL12BP1 AP002884.2 NOXRED1
RPS3AP15 RP11-565J7.1 TUBB8P7 DPY19L2P3 DUXB PCNPP3 AC008268.2 ASIC4 ZNF350 CTAGE1 ARL2BPP3 RP11-216M21.4 GOLGA8IP ATP7B RP5-859M6.1 RP11-29H23.5 YIPF3 PRSS38 REXO1L2P OR5M7P RPS3P7 RP11-744D14.1 AC090283.3 TRAPPC13P1 AK9
AGT APOC2 VN2R17P MTCO1P35 CTD-2651B20.4 RNF215 AC023491.2 GUSBP4 RP11-228M15.1 CTAGE3P PCDHGC5 TAC4 MTND4LP3 OR1AB1P HLA-H TEX264 ANKRD34C ABCD1P5 TBXT RP11-734J24.1 MTND2P14 NOS2 DPH3P2 KB-1269D1.8 GPAA1P2
